Gene set: somite 16
Species: Danio rerio
Database: FishEnrichr library Phenotype GeneRIF
Set type: genes linked to the term through PubMed papers that mention both

Genes (18):
srfa, abrab, dmrta2, hsp90aa1.1, gatm, flcn, tbx16, psen2, tnni2a.4, 192346, neurog1, gamt, tnni1a, hes1, aldh1a2, psen1, foxc1a, eef2
